# waddling gait

Organism: Homo sapiens
Source: Harmonizome dataset HPO Gene-Disease Associations
Set type: phenotype
Association: gene-phenotype associations by mapping disease genes to disease phenotypes
Measurement: association by data aggregation

Genes (41):
- MYH7 (myosin heavy chain 7)
- EMD (emerin)
- NEB (nebulin)
- POC1A (POC1 centriolar protein A)
- SLC39A13 (solute carrier family 39 member 13)
- DMD (dystrophin)
- DYM (dymeclin)
- ACAN (aggrecan)
- FGD4 (FYVE, RhoGEF and PH domain containing 4)
- TPM2 (tropomyosin 2)
- FHL1 (four and a half LIM domains 1)
- PTH1R (parathyroid hormone 1 receptor)
- BICD2 (BICD cargo adaptor 2)
- COL2A1 (collagen type II alpha 1 chain)
- CHKB (choline kinase beta)
- CANT1 (calcium activated nucleotidase 1)
- COL9A2 (collagen type IX alpha 2 chain)
- SMARCAL1 (SNF2 related chromatin remodeling annealing helicase 1)
- BIN1 (bridging integrator 1)
- PLEKHG5 (pleckstrin homology and RhoGEF domain containing G5)
- DOK7 (docking protein 7)
- COMP (cartilage oligomeric matrix protein)
- TGFB1 (transforming growth factor beta 1)
- ACTA1 (actin alpha 1, skeletal muscle)
- CCN6 (cellular communication network factor 6)
- DYNC1H1 (dynein cytoplasmic 1 heavy chain 1)
- GFPT1 (glutamine--fructose-6-phosphate transaminase 1)
- AP4B1 (adaptor related protein complex 4 subunit beta 1)
- FKRP (fukutin related protein)
- FLNC (filamin C)
- CHST3 (carbohydrate sulfotransferase 3)
- TRPV4 (transient receptor potential cation channel subfamily V member 4)
- MMP13 (matrix metallopeptidase 13)
- COL10A1 (collagen type X alpha 1 chain)
- ALPL (alkaline phosphatase, biomineralization associated)
- MATN3 (matrilin 3)
- DNAJB6 (DnaJ heat shock protein family (Hsp40) member B6)
- DPM3 (dolichyl-phosphate mannosyltransferase subunit 3, regulatory)
- MYOT (myotilin)
- NOG (noggin)
- TRIM32 (tripartite motif containing 32)

Link: http://compbio.charite.de/hpoweb/showterm?id=HP:0002515
